Set: GOMF_RNA_POLYMERASE_III_GENERAL_TRANSCRIPTION_INITIATION_FACTOR_ACTIVITY
Species: Mus musculus
Database: MSigDB 2026.2.Mm, GO molecular function
Description: RNA polymerase III general transcription initiation factor activity
Exact source: GO:0000995

Members (10):
Gtf3c5, Gtf3c2, Snapc4, Gtf3c4, Snapc5, Tbp, Gtf3c1, Gtf3a, Gtf3c6, Brf1
